# Deep endometriosis

Organism: Homo sapiens
Source: DisGeNET, all sources
Class: Disease or Syndrome

Score below 0.1, mostly text-mined (14):
AGRP, CALCA, CYP19A1, ICAM2, MST1, MST1R, NTRK1, PCNA, PGR, TAC1, ARTN, CXCL14, RAMP1, HSD17B7

UMLS: C4510788
